Organism: Saccharomyces cerevisiae S288C
Source: Gene Ontology annotations
Aspect: biological process
Evidence codes: IBA biological aspect of ancestor; IEA electronic annotation; IGI genetic interaction; IMP mutant phenotype; IPI physical interaction; NAS non-traceable author statement

Genes annotated directly (21):
- ELG1 (Elg1p): involved in, IMP (happens during S phase) PMID:29440488
- SIR3 (chromatin-silencing protein SIR3): involved in, NAS PMID:15282295; IMP PMID:16908543
- ZDS1 (Zds1p): involved in, IMP PMID:10662670
- NAT4 (N-terminal L-serine N(alpha)-acetyltransferase NatD): involved in, IMP PMID:24068969
- SPT4 (transcription elongation factor SPT4): involved in, IMP PMID:15057281
- GAS1 (1,3-beta-glucanosyltransferase GAS1): involved in, IMP PMID:19541632; IPI with SIR2 PMID:19541632
- SIR1 (Sir1p): involved in, IMP PMID:2684414
- ESC8 (Esc8p): involved in, IMP PMID:12399377
- RTT105 (Rtt105p): involved in, IMP PMID:33724421
- MMS1 (Mms1p): involved in, NAS PMID:20139071
- NUP170 (Nup170p): involved in, IMP PMID:23452847; IMP (occurs in chromosome, subtelomeric region) PMID:23452847
- MCM5 (MCM DNA helicase complex subunit MCM5): involved in, IMP PMID:12750362
- SPT2 (Spt2p): involved in, IMP PMID:26109053
- SIR4 (chromatin-silencing protein SIR4): involved in, NAS PMID:15282295
- RTT101 (cullin RTT101): involved in, NAS PMID:20139071
- FUN30 (DNA-dependent ATPase FUN30): involved in, IMP PMID:21388962; IBA
- ESC2 (Esc2p): involved in, NAS PMID:20139071
- HRT1 (SCF ubiquitin ligase complex subunit HRT1): involved in, NAS PMID:20139071
- SDS3 (Sds3p): involved in, IMP PMID:11024051
- SIR2 (NAD-dependent histone deacetylase SIR2): involved in, NAS PMID:15282295
- RTT106 (Rtt106p): involved in, IGI with RLF2 PMID:17410207; IMP PMID:17410207; IGI with RLF2 PMID:20007951

Genes annotated directly: involved in, IBA (11):
HDA3, HOS1, HTA1, HTA2, HTZ1, IRC5, ISW1, ISW2, RPD3, SNF2, STH1

Genes annotated directly: involved in, IEA (4):
HST2, HST3, HST4, SAS3

Complexes and other annotated entities (2):
- CUL8-MMS1-ESC2 E3 ubiquitin ligase complex: involved in, NAS PMID:20139071
- Sir2-3-4 silent chromatin complex: involved in, NAS PMID:15282295

Further genes annotated to more specific terms (92):
- ADA2 (chromatin-binding transcription regulator ADA2)
- ESA1 (NuA4 histone acetyltransferase complex catalytic subunit ESA1)
- DIA2 (DNA-binding SCF ubiquitin ligase subunit DIA2)
- CDC34 (SCF E2 ubiquitin-protein ligase catalytic subunit CDC34)
- ORC6 (origin recognition complex subunit 6)
- PAF1 (Paf1p)
- NUP145 (nucleocytoplasmic transporter NUP145)
- INO80 (chromatin-remodeling ATPase INO80)
- HAT2 (Hat2p)
- RRP8 (25S rRNA (adenine645-N1)-methyltransferase)
- DOT1 (histone methyltransferase DOT1)
- LGE1 (Lge1p)
- SDC1 (Sdc1p)
- SPT23 (Spt23p)
- SCP160 (Scp160p)
- SWD2 (WD-repeat containing protein SWD2)
- NPL6 (Npl6p)
- GTR1 (Rag GTPase GTR1)
- ORC3 (origin recognition complex subunit 3)
- DOT6 (Dot6p)
- YAF9 (YEATS domain-containing protein YAF9)
- SUM1 (Sum1p)
- YKU70 (ATP-dependent DNA helicase YKU70)
- NUP84 (Nup84p)
- MRC1 (chromatin-modulating protein MRC1)
- HIF1 (Hif1p)
- MCM7 (DNA replication licensing factor MCM7)
- SUB2 (ATP-dependent RNA helicase SUB2)
- BRE1 (E3 ubiquitin-protein ligase BRE1)
- SAS5 (Sas5p)
- IFH1 (Ifh1p)
- NET1 (Net1p)
- ORC5 (origin recognition complex subunit 5)
- NUP2 (nucleoporin NUP2)
- ABF1 (DNA-binding protein ABF1)
- RNA1 (GTPase-activating protein RNA1)
- HST1 (histone deacetylase HST1)
- MPS3 (Mps3p)
- ORC1 (origin recognition complex subunit 1)
- RAP1 (DNA-binding transcription factor RAP1)
- JHD2 (histone demethylase)
- RKR1 (ubiquitin-protein ligase RKR1)
- SAS2 (histone acetyltransferase)
- POL30 (proliferating cell nuclear antigen)
- YCS4 (condensin subunit YCS4)
- SKP1 (SCF ubiquitin ligase subunit SKP1)
- FOB1 (replication fork barrier binding protein FOB1)
- RAD6 (E2 ubiquitin-conjugating protein RAD6)
- TOP1 (DNA topoisomerase 1)
- NAM7 (ATP-dependent RNA helicase NAM7)
- LRS4 (Lrs4p)
- MCM10 (Mcm10p)
- ITC1 (Itc1p)
- PNC1 (nicotinamidase)
- MGA2 (Mga2p)
- NNT1 (S-adenosylmethionine-dependent methyltransferase)
- SPT21 (Spt21p)
- NUP133 (Nup133p)
- NUP120 (Nup120p)
- SWP82 (Swp82p)
- TOF2 (Tof2p)
- SET1 (histone methyltransferase SET1)
- SWD3 (Swd3p)
- SCS2 (phosphatidylinositol-binding protein SCS2)
- UBP10 (ubiquitin-specific protease UBP10)
- ESC1 (Esc1p)
- CDC14 (phosphoprotein phosphatase CDC14)
- IES3 (Ies3p)
- DLS1 (Dls1p)
- IRS4 (Irs4p)
- SWD1 (COMPASS subunit protein SWD1)
- SAS4 (Sas4p)
- YPL216W (uncharacterized protein)
- HAT1 (histone acetyltransferase catalytic subunit HAT1)
- BRE2 (Bre2p)
- MSH2 (mismatch repair ATPase MSH2)
- MEC3 (Mec3p)
- CDC53 (cullin CDC53)
- ASF2 (Asf2p)
- ZDS2 (Zds2p)
- SHG1 (Shg1p)
- NPT1 (nicotinate phosphoribosyltransferase)
- ORC2 (origin recognition complex subunit 2)
- SPT10 (Spt10p)
- YKU80 (ATP-dependent DNA helicase YKU80)
- RIF1 (DNA-binding protein RIF1)
- NUP60 (FG-nucleoporin NUP60)
- MCM3 (MCM DNA helicase complex subunit MCM3)
- ORC4 (origin recognition complex subunit 4)
- ASF1 (nucleosome assembly factor ASF1)
- NSI1 (Nsi1p)
- SPP1 (Spp1p)

GO term: heterochromatin formation
An epigenetic gene silencing mechanism in which chromatin is compacted into heterochromatin, resulting in a chromatin conformation refractory to transcription. This process starts with heterochromatin nucleation, its spreading, and ends with heterochromatin boundary formation.
Identifier: GO:0031507
Synonyms: chromatin silencing; chromatin-mediated silencing; establishment of heterochromatin architecture; heterochromatin assembly
Parent terms: is a cellular component assembly; is a negative regulation of gene expression, epigenetic; is a heterochromatin organization
Child terms with annotated genes: facultative heterochromatin formation (27); constitutive heterochromatin formation (91)
